MOGAT2 (Homo sapiens): relations recorded in curated interaction databases

MOGAT2 interacts with CLCN3 (BioGRID) [PMID 33961781]; DDI2 (BioGRID) [PMID 33961781]; HERC3 (BioGRID) [PMID 26186194]; NME2P1 (IntAct/BioGRID) [PMID 26186194, 28514442].